Disease: retinitis pigmentosa with or without situs inversus
Species: Rattus norvegicus
Database: Rat Genome Database disease ontology annotations
Description: A retinitis pigmentosa that has material basis in mutation in the ARL2BP gene on chromosome 16q13.
Identifier: DOID:0110419
Synonyms: ARL2BP-RELATED CONDITION; retinitis pigmentosa 82; retinitis pigmentosa 82 with or without situs inversus; RP82
Parent terms: is a autosomal recessive disease; is a retinitis pigmentosa
Evidence codes: ISO sequence orthology; ISS sequence or structural similarity

Genes annotated directly (1):
- Arl2bp (ARF like GTPase 2 binding protein): ISO from OMIM; ISO from ClinVar PMID:17576681; ISS from MouseDO
